TPM1
Homo sapiens, Harmonizome dataset Pathway Commons Protein-Protein Interactions

tropomyosin 1 (alpha). This gene is a member of the tropomyosin family of highly conserved, widely distributed actin-binding proteins involved in the contractile system of striated and smooth muscles and the cytoskeleton of non-muscle cells. Tropomyosin is composed of two alpha-helical chains arranged as a coiled-coil. It is polymerized end to end along the two grooves of actin filaments and provides stability to the filaments. The encoded protein is one type of alpha helical chain that forms the predominant tropomyosin of striated muscle, where it also functions in association with the troponin complex to regulate the calcium-dependent interaction of actin and myosin during muscle contraction. In smooth muscle and non-muscle cells, alternatively spliced transcript variants encoding a range of isoforms have been described. Mutations in this gene are associated with type 3 familial hypertrophic cardiomyopathy. [provided by RefSeq, Jul 2008] (NCBI Entrez Gene Database, 7168)

Link: http://www.ncbi.nlm.nih.gov/gene/7168
Set type: interacting protein
Association: protein-protein associations from low-throughput or high-throughput protein-protein interaction data
Measurement: association by data aggregation

Genes (683):
FH, ANP32B, PLCB3, KRT18, CACNG4, IPO7, EEF1A2, KRT77, RAI14, CNN1, PAWR, CTSD, STUB1, DYNC1H1, CACNA1A, TPM2, LMO7, RPS7, PKD2, KRT7, TMX1, PTPN1, POC1B, HAUS1, RAB14,
ANXA5, ABAT, TRPV4, RPL7, CALD1, RPS2, PCMT1, MYO6, RAP2C, DLD, HSP90B1, RPL18A, H3C2, GNB4, TRPM6, PCNA, RPS9, ANXA1, IDH1, DDX5, PRDX2, SP1, GNAI1, RHOC, THOC1,
UBB, VDAC2, ATP5F1A, PSMA5, MYH9, BSG, RPL35A, CACNA2D3, STIP1, BEGAIN, YWHAZ, CD59, CFL2, PRDX6, RSU1, H2AX, NUCLEOLIN, PRMT5, PHGDH, MCOLN1, SEC23A, PHB1, JUN, RYR3, DES,
MCOLN2, HADHA, TXN, ACTA1, CLTCL1, PGAM1, RPS11, RPL30, MYO1B, EPPK1, AHNAK, MYLK2, FSCN1, SHMT2, HUWE1, CS, TUBB2A, CDK2, OAT, VAV2, HEBP2, P2RX1, COG7, XRCC5, RCN1,
SPECC1L, UBD, SVIL, CATSPERB, ENO1, PSMC1, ASNS, RPL27A, PIK3CA, ATAD3A, TGIF2LY, ACTR3, ANP32A, ORAI1, ATF2, SLC25A12, ACADVL, TRPM8, RPS18, GSN, TRPC4, GNAI2, PFN1, HNRNPF, SYNPO,
MISP, RPS8, MYH13, PYGB, KYNU, SSBP1, ITPR3, PFKL, TAOK2, SORD, MYH11, LIMA1, ARPC5, SYNCRIP, CAD, THRAP3, XRCC6, SASS6, SULT1A1, MYO18A, ANXA2, NEDD1, MYL6, IMMT, PSMD2,
HNRNPU, ETFA, RAB1A, CACNB3, ACTG1, ITPR2, APMAP, DUT, THOC2, YWHAH, PGK1, HNRNPK, TACC2, BASP1, P4HB, DNAJC7, ARHGAP1, COLGALT1, ERO1A, SARS1, HAUS8, TGFBR1, TRPM7, PIP, EXOC4,
HTR3A, RPS3, HSPA8, PAN2, TUBA1A, ESYT1, PRPF8, HNRNPH1, LRCH2, S100A6, CACNA1B, RACK1, PPP6R3, VDAC3, SLC25A13, TUBB4B, PPIA, TNNT1, TUBB, MYL1, CORO1B, VIM, CCT7, ARPC3, SCIN,
CLIC2, PGM2, PFKP, TRDN, HAUS6, GLS, CBLB, TPM3, H4C6, PLEC, SRSF10, DDX39B, CNGA1, TPM4, ZNFX1, TUBB1, AHCY, ANKRD18A, PRKDC, ALDOC, ATP2B1, KRT8, EGFR, CLIP4, MYOC,
S100A10, RAB2B, PDIA3, ACTN4, ERP29, CACNA1D, CNN2, MATR3, TFRC, HSPA5, MYO1A, HAUS4, ARPC1A, CACNA1C, CSE1L, TRIM25, MAST2, BZW1, HAUS5, MPRIP, COG5, RPS16, PRKN, LUC7L2, PRKAR2A,
RPL3, RPS24, ITGB1, RUVBL2, TRIM28, ITPR1, MARCKS, H1-6, LRRK2, SNRPD2, RIPK3, CUL3, TKT, RAB2A, HAUS7, PDLIM7, ALDOA, NACA, SRXN1, DSP, H1-2, KRT19, TRAP1, RPS10, RPL4,
ATP5F1B, CNGB1, CAND1, TXNDC5, EEF1G, RPS20, GAPDH, KPNB1, RPS23, DNAJA2, RPL36, NUMA1, ACTB, RPL12, SRP14, CDC37, ACTN1, HSPA9, PTBP1, PLS3, H1-3, KXD1, NPEPPS, DAGLB, TRPC5,
CATSPER3, TUBB3, CACNB4, TRPA1, TUFM, HTR3C, LRRFIP2, GNG12, PPP4R2, BCAP31, GSTM1, MYH14, ATIC, RPS14, MYDGF, ACAA1, SMARCA5, ACO2, H2AC13, PABPC1, RPS25, NPM1, TRPV3, CEP290, ARPC2,
TAGLN2, ITGA5, DST, TRPC7, YWHAE, GTF3C4, CYCS, FUBP1, USP42, VPS45, CBL, CALM1, GSTP1, SYNE1, TRPV6, PLK1, VCL, LRCH1, ABCF1, RPLP2, ATP5PO, ACTN3, RPLP0, ACTG2, VAV3,
RTCB, HNRNPC, TNPO2, HNRNPH2, AP2A1, PPP1R12A, YWHAQ, CDC73, ATP2A3, SHTN1, SQOR, UGDH, HSBP1, TIMM44, HSPA1L, TRPM2, TUBA3C, TIMM9, EEF1D, LDHB, HADHB, ERG, EIF4G3, ABLIM3, MYH3,
PSMB2, PPIF, TPCN2, NUDCD2, TNNT2, PPP1CA, MYH10, NSDHL, GNAI3, TRPC1, OGA, AHSG, GOT1, CORO1C, NME2, FOLR1, HNRNPA2B1, S100A11, TMOD2, TMED10, RBBP7, SRP9, EIF4A1, SNAPIN, DNM1L,
H2BC5, OPA1, ITGA2, RPS19, GSTM3, DLST, HDHD5, BCLAF1, POC1A, PSMA7, PHB2, CTNND1, LMNA, RAN, AHCYL1, EZR, CRLF3, ABI2, COPA, DHX9, PSMD6, CLIC1, NHERF1, CACNA2D2, H1-0,
TCP1, SPTBN1, RPL10, SPECC1, CAP1, COPG1, PRDX3, VDAC1, CYC1, YWHAG, SF3B1, SFXN1, TUBA4A, PPP1CB, ABLIM1, OXSR1, BRCA1, MDH2, HK1, CD44, GARS1, CACNA1E, TRPM1, ATP2A2, WDR1,
HNRNPA1, YBX1, CAPZB, ACLY, DCPH1, RPS13, EPB41, GNAO1, PSMC6, GPI, DYNLL1, MARK2, FERMT2, HAUS2, FIS1, MMP2, SQSTM1, CATSPERG, RPS15A, MED14, RPL27, CBR1, SOS1, CATSPER2, JUP,
IDH2, ANXA3, DDX6, ARF4, SAFB2, NIF3L1, CDK5, LRCH3, CCM2L, STN1, SERPINH1, MDC1, HSP90AB1, MYO3B, CCT3, PCK2, RUVBL1, CACNA1S, NME2P1, IMPDH2, ATP1A1, PCBP1, ILF3, TMOD3, HTR3B,
GMFB, OTUB1, UACA, UQCRC1, GRPEL1, CCT4, RAB10, MOGS, APPL2, MYL12A, VAPA, TRPM3, SFN, PRXL2A, RPL24, CATSPERD, ARF1, CATSPER1, G6PD, YWHAB, GANAB, DOCK7, DDOST, CATSPER4, AARS1,
MYH2, TRPC6, ECPAS, PPP1R9B, STOM, SLC2A1, FASN, FLNA, UBE2L3, RPN1, GLUD2, RPL18, CFL1, FLNB, DDX3X, SRI, ELAVL1, RYR1, HYOU1, HSPE1, PUS1, RACGAP1, SF3B2, IQGAP1, RCC2,
ACTN2, HAUS3, FLII, HSPB1, FKBP1A, VASP, YBX3, TRPV1, TRPC3, APEX1, DTD1, H2AC19, KRT17, RAB11A, CTNNB1, ATP2B4, GNB2, RPS5, EEF2, CACNB1, AP2M1, FKBP1B, VCP, UQCRC2, HTRA1,
MTHFD1, GRB2, CLTC, SLC25A4, CCT5, RPL23A, PTPN11, RPS28, ACAD9, CAMK2D, DHX29, MCM5, TUBA1C, PDIA4, KRT10, SPTAN1, PKLR, CCT2, CANX, SUGT1, MYH7, NME1, TPI1, CNDP2, TRPV5,
RPL23, RALY, PCM1, INPP4B, TACSTD2, EIF4A3, BANK1, NEXN, CEP250, DOCK6, ZYX, SLC25A3, PPIB, CACNG2, HBA2, H2BC9, AP2S1, TUBA1B, HSPA1B, LDHA, SHC1, ANXA6, RPS26, SLC3A2, RPL21,
HSPH1, MCOLN3, ACTC1, RBM15, EEF1A1, ITGB4, CALR, HSP90AA1, AP3D1, NONO, MDM2, CTTN, HTR3D, SEC22B, RTN4, ATP2B3, PDCD6, SMU1, MYL3, CACNB2, EIF5A, RPS3A, S100A2, TTN, RAB7A,
COL18A1, PPP2R2D, GCN1, LUZP1, RPL31, TRPC4AP, PRDX5, RPL26, FOXK1, PKM, NRF1, PRDX1, PPP3CA, ATP2B2, UBC, AP2B1, DBN1, CALU, RYR2, MYO1C, HSPD1, DAPK3, TRPV2, TPCN1, STIM1,
ARPC4, ACTR2, ACTA2, XPO5, GRWD1, TSC2, SIN3A, EXOC3
